MIEF1 (Homo sapiens): relations recorded in curated interaction databases

MIEF1 interacts with ABHD5 (IntAct/BioGRID) [PMID 32296183]; AGTRAP (IntAct/BioGRID) [PMID 25416956, 32296183]; AKAP1 (BioGRID) [PMID 34079125]; APEX1 (BioGRID) [PMID 28986522]; ARFIP2 (IntAct/BioGRID) [PMID 32296183]; ARL10 (BioGRID) [PMID 35844135]; ARL6IP5 (IntAct) [PMID 32296183]; ATP5F1B (IntAct) [PMID 28892042]; ATP5PF (IntAct/BioGRID) [PMID 32296183]; BCL2L1 (BioGRID) [PMID 30894073]; C1QBP (IntAct) [PMID 28892042]; CDC42 (IntAct/BioGRID) [PMID 26496610]; CMTM5 (IntAct/BioGRID) [PMID 32296183]; CMTM6 (IntAct/BioGRID) [PMID 32296183]; DDX28 (IntAct) [PMID 28892042]; DLAT (IntAct) [PMID 28892042]; DLD (IntAct) [PMID 28892042]; DLST (IntAct) [PMID 28892042]; DNM1L (IntAct/BioGRID) [PMID 21701560, 29464060, 30629163]; ERAL1 (IntAct) [PMID 28892042]; FAM25A (BioGRID) [PMID 32296183]; FAM25C (IntAct/BioGRID) [PMID 32296183]; FAM25G (BioGRID) [PMID 32296183]; FASTKD2 (IntAct) [PMID 28892042]; FHIP2B (IntAct) [PMID 34882091].
MIEF1 interacts with FIS1 (IntAct/BioGRID) [PMID 21701560, 30894073, 32877691]; GADD45GIP1 (IntAct) [PMID 28892042]; HADHA (IntAct) [PMID 28892042]; HSPA5 (IntAct) [PMID 28892042]; HSPA9 (IntAct) [PMID 28892042]; HSPD1 (IntAct) [PMID 28892042]; HTATIP2 (IntAct/BioGRID) [PMID 32296183]; LRPPRC (IntAct) [PMID 28892042]; MAB21L2 (IntAct/BioGRID) [PMID 26186194, 28514442, 33961781]; MAGEA1 (IntAct/BioGRID/HPRD) [PMID 16189514, 25416956, 32296183]; MAL2 (IntAct) [PMID 32296183]; MALSU1 (IntAct) [PMID 28892042]; MAOA (IntAct/BioGRID) [PMID 28514442, 33961781]; MARCHF5 (BioGRID) [PMID 32877691]; MCAT (IntAct) [PMID 28892042]; MED21 (IntAct/BioGRID) [PMID 32296183]; MFN1 (BioGRID) [PMID 30894073]; MRM3 (IntAct) [PMID 28892042]; MRPL10 (IntAct) [PMID 28892042]; MRPL11 (IntAct) [PMID 28892042]; MRPL13 (IntAct) [PMID 28892042]; MRPL14 (IntAct) [PMID 28892042]; MRPL15 (IntAct) [PMID 28892042]; MRPL16 (IntAct) [PMID 28892042]; MRPL17 (IntAct) [PMID 28892042].
MIEF1 interacts with MRPL18 (IntAct) [PMID 28892042]; MRPL19 (IntAct) [PMID 28892042]; MRPL2 (IntAct) [PMID 28892042]; MRPL20 (IntAct) [PMID 28892042]; MRPL21 (IntAct) [PMID 28892042]; MRPL22 (IntAct) [PMID 28892042]; MRPL23 (IntAct) [PMID 28892042]; MRPL24 (IntAct) [PMID 28892042]; MRPL27 (IntAct) [PMID 28892042]; MRPL28 (IntAct) [PMID 28892042]; MRPL3 (IntAct) [PMID 28892042]; MRPL30 (IntAct) [PMID 28892042]; MRPL32 (IntAct) [PMID 28892042]; MRPL33 (IntAct) [PMID 28892042]; MRPL34 (IntAct) [PMID 28892042]; MRPL35 (IntAct) [PMID 28892042]; MRPL36 (IntAct) [PMID 28892042]; MRPL37 (IntAct) [PMID 28892042]; MRPL38 (IntAct) [PMID 28892042]; MRPL39 (IntAct) [PMID 28892042]; MRPL4 (IntAct) [PMID 28892042]; MRPL40 (IntAct) [PMID 28892042]; MRPL41 (IntAct) [PMID 28892042]; MRPL42 (IntAct) [PMID 28892042]; MRPL43 (IntAct) [PMID 28892042].
MIEF1 interacts with MRPL44 (IntAct) [PMID 28892042]; MRPL45 (IntAct) [PMID 28892042]; MRPL46 (IntAct) [PMID 28892042]; MRPL47 (IntAct) [PMID 28892042]; MRPL48 (IntAct) [PMID 28892042]; MRPL49 (IntAct) [PMID 28892042]; MRPL50 (IntAct) [PMID 28892042]; MRPL51 (IntAct) [PMID 28892042]; MRPL52 (IntAct) [PMID 28892042]; MRPL53 (IntAct) [PMID 28892042]; MRPL54 (IntAct) [PMID 28892042]; MRPL55 (IntAct) [PMID 28892042]; MRPL57 (IntAct) [PMID 28892042]; MRPL58 (IntAct) [PMID 28892042]; MRPL9 (IntAct) [PMID 28892042]; MRPS18A (IntAct) [PMID 28892042]; MRPS30 (IntAct) [PMID 28892042]; MTCH1 (BioGRID) [PMID 32877691]; MTCH2 (BioGRID) [PMID 32877691]; MTERF3 (IntAct) [PMID 28892042]; MTERF4 (IntAct) [PMID 28892042]; MTG2 (IntAct) [PMID 28892042]; MYCN (BioGRID) [PMID 35013218]; NDUFAB1 (IntAct) [PMID 28892042]; NOA1 (IntAct) [PMID 28892042].
MIEF1 interacts with NSUN4 (IntAct) [PMID 28892042]; OGDH (IntAct) [PMID 28892042]; OPTN (BioGRID) [PMID 31723608]; PDHA1 (IntAct) [PMID 28892042]; PDHB (IntAct) [PMID 28892042]; PDK1 (IntAct) [PMID 28892042]; PDK2 (IntAct) [PMID 28892042]; PDK3 (IntAct) [PMID 28892042]; PLIN3 (IntAct/BioGRID) [PMID 32296183]; POLRMT (IntAct) [PMID 28892042]; PRAF2 (IntAct/BioGRID) [PMID 32296183]; PRR4 (IntAct/BioGRID) [PMID 32296183]; PSMA1 (IntAct/BioGRID) [PMID 32296183]; PTCD1 (IntAct) [PMID 28892042]; RAF1 (BioGRID) [PMID 36244648]; REEP6 (IntAct) [PMID 32296183]; SFN (IntAct/BioGRID) [PMID 36931259]; SLIRP (IntAct) [PMID 28892042]; SYP (IntAct/BioGRID) [PMID 32296183]; TFB1M (IntAct) [PMID 28892042]; TIMM23 (IntAct) [PMID 21701560]; TNFRSF10D (IntAct/BioGRID) [PMID 32296183]; TOMM20 (IntAct) [PMID 21701560]; TPD52 (IntAct) [PMID 32296183]; UBQLN1 (IntAct/BioGRID) [PMID 25416956].
MIEF1 interacts with UBQLN2 (IntAct/BioGRID) [PMID 32296183]; VIRMA (BioGRID) [PMID 29507755]; WDFY2 (IntAct/BioGRID) [PMID 26186194, 28514442, 33961781]; YARS2 (IntAct) [PMID 28892042]; YBX1 (IntAct) [PMID 28892042]; YWHAB (IntAct/BioGRID) [PMID 36931259]; YWHAE (IntAct/BioGRID) [PMID 36931259]; YWHAG (IntAct/BioGRID/HPRD) [PMID 15324660, 36931259]; YWHAH (IntAct/BioGRID) [PMID 36931259]; YWHAQ (IntAct/BioGRID) [PMID 36931259]; YWHAZ (IntAct/BioGRID) [PMID 36931259]; ZNFX1 (IntAct/BioGRID) [PMID 26496610]; ZRANB1 (BioGRID) [PMID 35944360].